# Anaplastic Oligodendroglioma

Organism: Homo sapiens
Source: DisGeNET, all sources
Class: Neoplastic Process

Score 0.3 or more (8):
IDH2, IDH1, DTX1, GDNF, HES1, HEY1, POT1, GFOD3P

Score 0.1 to 0.3 (2):
- CIC (capicua transcriptional repressor)
- CDKN2A (cyclin dependent kinase inhibitor 2A)

Score below 0.1, mostly text-mined (56):
TP53, EGFR, MGMT, PTEN, PDGFRA, CCNO, BCL2, CDK4, GFAP, MSH6, KIT, MKI67, POLA1, SST, VEGFA, FUBP1, OLIG2, APTX, MIB1, ANGPT2, CCND1, CASP3, CDK2, CDKN2B, CDKN2C,
CHI3L1, COX8A, DPYD, FASN, HTC2, IGFBP2, STMN1, LGALS3, LIG4, MCM6, MDM2, MDM4, MSH2, NOS1, NOS2, PDGFB, ABCB1, PIK3CA, PLA2G4A, SLC2A1, SOX2, TCF12, PLA2G4C, PIEZO1, GLIPR1,
CHPT1, SOX17, DHDDS, OLIG1, ZAR1, LOC110806263

UMLS: C0334590
